Organism: Mus musculus
Source: miEAA, miRBase Chromosomes precursor

microRNAs (50):
- mmu-mir-196a-2
- mmu-mir-3080
- mmu-mir-1943
- mmu-mir-7212
- mmu-mir-6952
- mmu-mir-30b
- mmu-mir-7676-2
- mmu-mir-148b
- mmu-mir-151
- mmu-mir-1898
- mmu-mir-6958
- mmu-mir-7648
- mmu-mir-6963
- mmu-mir-6955
- mmu-mir-6954
- mmu-mir-7118
- mmu-mir-6393
- mmu-mir-6956
- mmu-mir-28c
- mmu-mir-875
- mmu-mir-7213
- mmu-let-7c-2
- mmu-mir-1249
- mmu-mir-30d
- mmu-mir-7676-1
- mmu-mir-1291
- mmu-mir-6953
- mmu-mir-1907
- mmu-mir-6392
- mmu-mir-6960
- mmu-mir-3964
- mmu-mir-7684
- mmu-mir-12186
- mmu-let-7b
- mmu-mir-5113
- mmu-mir-8097
- mmu-mir-6962
- mmu-mir-688
- mmu-mir-6959
- mmu-mir-7117
- mmu-mir-6961
- mmu-mir-6951
- mmu-mir-3079
- mmu-mir-6957
- mmu-mir-615
- mmu-mir-1941
- mmu-mir-599
- mmu-mir-33
- mmu-mir-1942
- mmu-mir-12187

microRNA set: Chromosome 15
